poly(U) RNA binding
Aspergillus nidulans FGSC A4, Gene Ontology annotations

Binding to a sequence of uracil residues in an RNA molecule.

Identifier: GO:0008266
Synonyms: poly(U) binding
Parent terms: is a poly-pyrimidine tract binding
Aspect: molecular function
Evidence codes: IEA electronic annotation

Genes annotated directly (4):
- ANIA_00767 (putative small nuclear ribonucleoprotein (LSM7)): enables, IEA
- ANIA_02147 (protein rrp5): enables, IEA
- ANIA_10966 (small nuclear ribonucleoprotein F): enables, IEA
- LSM3: contributes to, IEA
